# Crx

Organism: Mus musculus
Source: miEAA, TransmiR Transcription factors precursor

microRNAs (5):
- mmu-mir-1942
- mmu-mir-1968
- mmu-mir-5113
- mmu-mir-6928
- mmu-mir-7019
